spinocerebellar ataxia 5
Rattus norvegicus, Rat Genome Database disease ontology annotations

An autosomal dominant cerebellar ataxia that is characterized by the early-onset of cerebellar signs and eye movement abnormalities with a very slow disease progression, and has material basis in mutation in the SPTBN2 gene.

Identifier: DOID:0050882
Synonyms: SCA5; spinocerebellar ataxia type 5
Parent terms: is a autosomal dominant cerebellar ataxia
Evidence codes: ISO sequence orthology; ISS sequence or structural similarity

Genes annotated directly (1):
- Sptbn2 (spectrin, beta, non-erythrocytic 2): ISO from OMIM; ISO from ClinVar PMID:16429157; ISS from MouseDO
